Disease: cutis laxa
Species: Homo sapiens
Database: Alliance of Genome Resources disease annotations
Description: A skin disease characterized by loose, hanging, wrinkled skin lacking in elasticity.
Identifier: DOID:3144
Synonyms: dermatolysis; dermatomegaly; loose skin
Parent terms: is a connective tissue disease; is a Genetic Skin Diseases
Child terms with annotated genes: autosomal dominant cutis laxa (3); occipital horn syndrome (2); wrinkly skin syndrome (1); multiple benign circumferential skin creases on limbs (2); Autosomal Recessive Cutis Laxa (9)
Evidence codes: IAGP association of genotype and phenotype; IDA direct assay; IEA electronic annotation

Associated genes (7):
- LTBP4 (latent transforming growth factor beta binding protein 4): implicated via orthology, IEA based on Ltbp4 (Mmu)
- ELN (elastin): implicated, IAGP PMID:15955094; IAGP PMID:23442826; IAGP PMID:9873040; 2 more
- FBLN5 (fibulin 5): implicated via orthology, IEA based on Fbln5 (Mmu) | implicated, IAGP PMID:12189163
- ATP7A (ATPase copper transporting alpha): implicated, IAGP PMID:10739752
- EFEMP2 (EGF-like fibulin extracellular matrix protein 2): implicated via orthology, IEA based on Efemp2 (Mmu)
- LTBP1 (latent transforming growth factor beta binding protein 1): implicated, IAGP
- EFEMP1 (EGF-like fibulin extracellular matrix protein 1): implicated, IAGP

Further genes annotated to more specific terms (9):
ALDH18A1, ATP6V0A2, ATP6V1A, ATP6V1E1, ATP7B, MAPRE2, PYCR1, PYCR2, TUBB
